Chronic venous insufficiency
Homo sapiens, Enrichr library DisGeNET

Set type: genes associated with a disease
Resource: https://www.disgenet.org

Genes (20):
- SMN1 (survival of motor neuron 1, telomeric)
- TGFB1 (transforming growth factor beta 1)
- SGSM3 (small G protein signaling modulator 3)
- ICAM1 (intercellular adhesion molecule 1)
- MAPK3 (mitogen-activated protein kinase 3)
- SMN2 (survival of motor neuron 2, centromeric)
- KCNH8 (potassium voltage-gated channel subfamily H member 8)
- EFEMP1 (EGF-like fibulin extracellular matrix protein 1)
- ITGAL (integrin subunit alpha L)
- MMP2 (matrix metallopeptidase 2)
- MMP1 (matrix metallopeptidase 1)
- BLOC1S2 (biogenesis of lysosomal organelles complex 1 subunit 2)
- ITGB2 (integrin subunit beta 2)
- SKAP2 (src kinase associated phosphoprotein 2)
- VCAM1 (vascular cell adhesion molecule 1)
- MMP9 (matrix metallopeptidase 9)
- TIMP2 (TIMP metallopeptidase inhibitor 2)
- TIMP1 (TIMP metallopeptidase inhibitor 1)
- SELE (selectin E)
- MMP12 (matrix metallopeptidase 12)
